Disease: intellectual developmental disorder with dysmorphic facies and behavioral abnormalities
Species: Xenopus laevis
Database: Alliance of Genome Resources disease annotations
Description: An autosomal dominant intellectual developmental disorder that has material basis in heterozygous mutation in FBXO11 gene on chromosome 2p16.
Identifier: DOID:0061129
Synonyms: FBXO11-related NDD; FBXO11-related neurodevelopmental disorder; IDDFBA
Parent terms: is a autosomal dominant intellectual developmental disorder; is a syndrome; is a Facies
Evidence codes: IEA electronic annotation

Associated genes (2):
- fbxo11.L (F-box protein 11 L homeolog): implicated via orthology, IEA based on FBXO11 (Hsa)
- fbxo11.S (F-box protein 11 S homeolog): implicated via orthology, IEA based on FBXO11 (Hsa)
